Disease: persistent fetal circulation syndrome
Species: Homo sapiens
Database: Rat Genome Database disease ontology annotations
Description: A syndrome of persistent PULMONARY HYPERTENSION in the newborn infant (INFANT, NEWBORN) without demonstrable HEART DISEASES. This neonatal condition can be caused by severe pulmonary vasoconstriction (reactive type), hypertrophy of pulmonary arterial muscle (hypertrophic type), or abnormally developed pulmonary arterioles (hypoplastic type). The newborn patient exhibits CYANOSIS and ACIDOSIS due to the persistence of fetal circulatory pattern of right-to-left shunting of blood through a patent ductus arteriosus (DUCTUS ARTERIOSUS, PATENT) and at times a patent foramen ovale (FORAMEN OVALE, PATENT).
Identifier: DOID:13042
Synonyms: ACD MPV; ACDMPV; alveolar capillary dysplasia; alveolar capillary dysplasia with misalignment of pulmonary veins; Alveolar Capillary Dysplasia With Misalignment Of Pulmonary Veins And Other Congenital Anomalies; ALVEOLAR CAPILLARY DYSPLASIA WITH PULMONARY VENOUS MISALIGNMENT
Parent terms: is a syndrome; is a pulmonary hypertension; is a Infant, Newborn, Diseases
Evidence codes: EXP inferred from experiment; IAGP association of genotype and phenotype; ISS sequence or structural similarity

Genes annotated directly (6):
- CPS1 (carbamoyl-phosphate synthase 1): EXP from CTD PMID:11407344; IAGP PMID:11407344
- PTEN (phosphatase and tensin homolog): ISS from MouseDO
- ITGAM (integrin subunit alpha M): IAGP PMID:32054482
- STRA6 (signaling receptor and transporter of retinol STRA6): EXP from CTD PMID:17273977
- FOXF1 (forkhead box F1): EXP from CTD; IAGP from ClinVar; IAGP from OMIM; 5 more
- NOS3 (nitric oxide synthase 3): ISS from MouseDO
